derazantinib
Homo sapiens, Probes & Drugs

Targets (5):
- CSF1R (colony stimulating factor 1 receptor): biochemical pActivity 8.42
- FGFR1 (fibroblast growth factor receptor 1): inhibitor; biochemical pActivity 8.35; cellular pActivity 5.75
- FGFR2 (fibroblast growth factor receptor 2): inhibitor; biochemical pActivity 8.74; cellular pActivity 5.75
- FGFR3 (fibroblast growth factor receptor 3): inhibitor; biochemical pActivity 8.35; cellular pActivity 5.75
- FGFR4 (fibroblast growth factor receptor 4): inhibitor; drug target
